Organism: Mus musculus
Source: miEAA, GO Annotations indirect mature

microRNAs (1):
mmu-miR-124-3p

microRNA set: pinceau fiber (GO:1990031)
